Organism: Homo sapiens
Source: Enrichr library Cancer Cell Line Encyclopedia
Set type: genes highly expressed in a cancer cell line relative to other lines
Resource: https://portals.broadinstitute.org/ccle/home

Genes (269):
ABCB10, ACCS, ADCY4, ADGRE2, ADGRG3, ADGRG5, AIF1, AK9, AMY2B, ANGPTL6, ANKRD35, AOAH, AP4B1, APOBR, ARGLU1, ARHGAP25, ARHGAP9, ARL11, ARMH1, ATG16L2, ATP8B3, ATP8B4, AZU1, BAHCC1, BIN2,
C11orf21, C13ORF41, C16orf54, C1orf162, C1QTNF4, C3AR1, CALHM6, CARD9, CAT, CCDC7, CCL23, CCNA1, CD244, CD300A, CD300C, CD300LF, CD33, CD34, CD3D, CD69, CD7, CD84, CD93, CD96, CDADC1,
CDC14A, CEBPA, CEBPE, CELF6, CFAP70, CLC, CLEC12A, COL24A1, CPA3, CPO, CPXM1, CRMA, CRYBB1, CRYGD, CSF2RB, CSF3R, CST7, CTSG, CTSW, CXCR2, CXCR3, CXorf65, CYSLTR1, CYTL1, DOK2,
DOK3, DPEP2, DPP10, DYNLT5, ELANE, EPCIP, ERG, FAM124B, FAM13A-AS1, FAM30A, FCER1A, FLJ41484, FMO1, GAB3, GAPT, GCSAML, GFI1, GGTA1P, GPR183, GYS2, GZMA, HCST, HDC, HESX1, HPGDS,
HSH2D, IFNA10, IGLL1, IGSF10, IL18RAP, INKA1, INO80D, INTS6, IPCEF1, IRAK3, ITGA2B, ITGAX, ITM2A, ITPRID1, KBTBD12, KCNAB2, KCNJ10, KCNK17, KLRB1, KLRG1, LAX1, LCP2, LEPROTL1, LGALS12, LILRA2,
LIN7A, LOC100129858, LOC100130992, LOC100131825, LOC100271722, LOC100505811, LOC100505875, LOC100505908, LOC100506882, LOC100506997, LOC100507398, LOC283588, LOC284998, LOC338739, LOC641467, LOC728606, LOC729164, LOC729296, LOC729570, LPAL2, LPAR4, LPAR5, LRRC70, LRTM3, LST1,
LTC4S, LYL1, M1AP, MATK, MIR646HG, MLC1, MMEL1, MPO, MROCKI, MS4A3, MYLK4, MYO1F, N4BP2L1, N4BP2L2, NAP1L2, NCF4, NCKAP1L, NEUROG3, NFE2, NKG7, NKX2-3, NLRC3, NLRC4, NREP, NRROS,
NTNG2, OR2L13, OSCAR, P2RY1, P2RY14, PADI4, PAN3-AS1, PARVG, PCP2, PDE6G, PIKFYVE, PLB1, PLCB2, PRAM1, PRF1, PRG2, PROK2, PROX2, PRTN3, PTGDR2, RAB37, RASGRP2, REST, RETN, RGL4,
RGS18, RHEX, RNASE2, RNASE3, RNPC3, RRN3P2, RSRP1, SAP18, SERPINB10, SHISAL2A, SIGLEC10, SIGLEC17P, SIGLEC5, SIRPG, SKAP1, SLA, SLA2, SLC15A2, SLC22A15, SLC22A16, SLC24A4, SLC27A6, SLC35E2A, SMG7-AS1, SMIM24,
SPINK2, SPMIP10, SPN, STAB1, STAP1, STAR, SUCNR1, SUGT1P3, SVOPL, TAL1, TBXAS1, TCF15, TET2, TEX30, TFEC, TGM5, TIE1, TIPE2, TMEM71, TMIGD2, TNFRSF4, TNFSF13B, TPP2, TRAT1, TRDC,
TSPAN32, TTTY14, TXLNGY, TYROBP, USP20, USP24, UTS2, VSTM1, WT1-AS, ZBTB16, ZEB2, ZFAT, ZMYM5, ZMYM6, ZNF626, ZNF662, ZNF831, ZNF835, ZNF852

Gene list: KO52 HAEMATOPOIETIC AND LYMPHOID TISSUE
